atorvastatin
Homo sapiens, Harmonizome dataset GeneRIF Biological Term Annotations

A dihydroxy monocarboxylic acid that is a member of the drug class known as statins, used primarily for lowering blood cholesterol and for preventing cardiovascular diseases. (Chemical Entities of Biological Interest Ontology, CHEBI_39548)

Set type: biological term
Association: gene-biological term associations from literature-supported statements describing functions of genes
Measurement: association by literature curation

Genes (66):
ABCB1, ABCG2, ABCG5, ABCG8, ACE, ANGPT2, APOA1, APOA2, APOB, APOC3, APOE, BGLAP, CASP3, CASP9, CCL2, CD38, CD40LG, CD59, CETP, COL1A1, CRP, CYP3A4, CYP3A5, DKK1, FOXO1,
HGF, HMGCR, HMOX1, HSF1, ICAM1, IL6, KIF6, KLF2, LEP, LIPG, LPL, MAPK8, MMP1, MMP2, MMP9, MYC, MYD88, NFKB1, NOS3, NR1H3, NR1I2, OLR1, PCSK9, PLAUR, POR,
PPARG, PTGS2, RAC1, SCARB1, SELP, SLCO1B1, SREBF1, TGM1, TIMP1, TLR4, TNF, TNFRSF11B, TSC2, UGT1A1, VCAM1, VEGFA
